Organism: Homo sapiens
Source: ChEA3 tissue library, breast
Content: genes co-expressed with the factor in samples of this tissue

Co-expressed genes (300):
CCDC30, ASB3, INTU, ODF2L, ANKRD36BP2, CFAP69, TBC1D32, FRK, MIPOL1, WDPCP, ADAM32, FGF13, KPNA5, CCDC125, RPAP2, NOPCHAP1, ZNF471, BLOC1S6, ZNF519, ZSCAN30, ORC4, MTRFR, TMEM212, KLRD1, SULT1B1,
CCDC144A, TMEM45A, FAM241A, LCLAT1, SHPRH, ERVW-1, TCTN1, HTN1, FAM228B, CYB5R4, TOGARAM2, ALG11, ZNF562, FBXO15, ATP9B, CCDC122, WTIP, MYLK3, MORC4, HLA-DQA1, PCDHA4, EPPIN, EFCAB6, CYP3A5, ZNF493,
STK33, ABCC9, POLR1HASP, ATP10B, ZNF37A, RP11-153M7.3, PGBD2, GADL1, ATXN3, ASTN2, TIGD1, PUS7L, ZNF37BP, HELB, OPHN1, TCAF2, ZNF429, APOL4, UNC80, ZNF670-ZNF695, TMEM182, FSIP2, CDKL5, SLFN12L, ABCA9,
FTO, PLEKHA5, CAPS2, CCDC169, FCRL5, EYS, RPS6KA5, CLN5, AL023806.1, ZNF765, CYB5R5, CYP46A1, RP11-484L7.2, TPH2, PARP15, ZNF445, B4GALNT2, ARHGAP15, ZNF506, CCDC90B, GALR1, CSPG4P12, PEAK1, TRMT9B, REL,
AP002962.1, ACOT11, GSG1, TMC2, KIAA1328, ARHGAP28, MCF2L2, OLA1P3, IGFL4, GLIPR1L2, ASPA, INO80C, ZNF480, ADCY2, SCART1, RP11-749H20.3, AKR1B15, RASEF, EFHC1, C4orf36, KCNV1, PPIP5K2, CCDC144BP, ZKSCAN3, ZNF793,
SSBP2, RP11-455G16.1, LDHAL6CP, PPP5D1P, XRCC2, ALPK1, DNAL1, USP33, NEDD4, GABPB2, DELEC1, DYNAP, CCDC171, CA5A, EFCAB3, LINC00680, LRIG2, RP11-169L17.3, UGGT2, GYG2P1, POU5F2, AC008072.1, CRYBB2P1, ZNF891, PGM5P2,
KATNAL2, SLC38A6, KIR3DX1, XKR9, MBD5, CFLAR, ANKRD20A19P, SHISA9, MAB21L3, THUMPD1, TFPI, TEX9, STK3, ADAMTSL3, SMAD2, RP11-504P24.3, CYSLTR1, CECR7, ACSM2A, C4BPB, ZNF774, GOLGA2P5, ZNF383, RP11-111M22.2, RP11-124L9.2,
DPY19L2P2, CACNB4, EPB41L4A, TTC34, MTO1, COL28A1, PATE4, ZNF154, AC073333.1, SPATA6L, RP11-74M13.4, SPEF2, HTN3, GSTO2, DDHD1, THAP6, NPAP1, RAD51D, AGO3, IQCF3, GNRHR2, RP11-568K15.1, N4BP2L2, TEX35, CTD-2311M21.2,
DNAH6, SFT2D2, MPV17L, DNAI4, TMEM236, SPINK9, ICE2, AF111168.1, RNF125, TBC1D8B, ACBD7, RP11-536C10.3, TBCK, RGPD5, RP5-1000K24.2, CORIN, CA5B, CATSPER2, ZNF780A, SZT2, RDH16, HERC2P8, CTCFL, BCO2, ABRAXAS1,
SPTLC3, SLC35E3, CATSPERB, RP11-10O17.1, ZNF611, FGGY, HERC2P5, SLC4A5, C8orf34, RP11-308D16.2, ZFP14, REV3L, GRAMD4P3, FBXL2, HTRA4, REXO1L1P, ZC3H11D, CFAP92, RILPL2, ZNF667, DMAC2L, L2HGDH, AL354822.1, AC109486.1, KLHL33,
ZNF440, C12orf76, ZNF621, HSD17B2, DCDC1, SLC25A16, SLC7A14, ZNF264, SLC9A4, ZNF225, ACSM2B, FAM47E, C2orf92, C2orf81, FMO5, RP11-526A4.1, STARD9, HYKK, CROCCP3, ANKRD20A3P, DZIP3, RGR, PXYLP1, GTF2IRD2, ANGEL2,
ROCK1P1, DRC8, TPRXL, RP11-453N18.1, GK5, CCT6B, SCAI, RP11-307A17.2, AL590235.1, UNC13C, ZNF430, MED9, AC156455.2, SHC4, ZNF829, ZNF674, AC000367.1, TMEM192, CDH8, RP11-47I22.4, CFAP54, SMIM31, KCNMB1, SCN3B, CMSS1

Transcription factor: ZNF280D (zinc finger protein 280D)
